microRNA set: carboxylic acid catabolic process
Species: Homo sapiens
Database: miEAA, miRPathDB GO Biological process mature

microRNAs (1):
hsa-miR-126-3p
